Organism: Homo sapiens
Source: Harmonizome dataset HMDB Metabolites of Enzymes
Set type: metabolite
Association: protein-metabolite associations by manual literature curation
Measurement: association by literature curation

Genes (34):
APOA1, APOA4, APOA5, APOB, APOC3, APOE, CD36, CEL, CES1, CETP, CPT1A, CPT1B, CPT2, DGAT1, DGAT2, LIPA, LIPC, LIPE, LIPF, LIPG, LPL, MGLL, MOGAT1, MOGAT2, MOGAT3,
MTTP, P4HB, PLB1, PNLIP, PNLIPRP1, PNLIPRP2, PNPLA3, PNPLA4, SLC27A1

Set: TG(22:2(13Z,16Z)/22:4(7Z,10Z,13Z,16Z)/20:5(5Z,8Z,11Z,14Z,17Z))
Link: http://www.hmdb.ca/metabolites/HMDB54557
